citalopram pharmacodynamics pathway
Rattus norvegicus, Rat Genome Database Pathway Ontology annotations

The pathway of citalopram-target interaction and of the biochemical or physiological responses to drug. The drug is used in the treatment of major depressive disorders and its effect results from selective inhibition of serotonin reuptake. Genetic variations can cause differences in the response of the organism to the drug.

Identifier: PW:0002118
Parent terms: is a citalopram drug pathway
Evidence codes: ISO sequence orthology

Genes annotated directly: ISO from SMPDB (35):
- Pcsk2 (proprotein convertase subtilisin/kexin type 2)
- Cyp2c6 (cytochrome P450, family 2, subfamily C, polypeptide 6)
- Slc6a4 (solute carrier family 6 member 4)
- Pomc (proopiomelanocortin)
- Atp1a3 (ATPase Na+/K+ transporting subunit alpha 3)
- Atp1b1 (ATPase Na+/K+ transporting subunit beta 1)
- Fxyd2 (FXYD domain-containing ion transport regulator 2)
- Cacna2d2 (calcium voltage-gated channel auxiliary subunit alpha2delta 2)
- Adra1a (adrenoceptor alpha 1A)
- Atp1b4 (ATPase Na+/K+ transporting family member beta 4)
- Grin1 (glutamate ionotropic receptor NMDA type subunit 1)
- Cacna1a (calcium voltage-gated channel subunit alpha1 A)
- Cyp2d4 (cytochrome P450, family 2, subfamily d, polypeptide 4)
- Chrnb2 (cholinergic receptor nicotinic beta 2 subunit)
- Slc6a3 (solute carrier family 6 member 3)
- Maob (monoamine oxidase B)
- Htr1a (5-hydroxytryptamine receptor 1A)
- Grin2a (glutamate ionotropic receptor NMDA type subunit 2A)
- Scn1b (sodium voltage-gated channel beta subunit 1)
- Kcnip2 (potassium voltage-gated channel interacting protein 2)
- Cacnb1 (calcium voltage-gated channel auxiliary subunit beta 1)
- Grin3a (glutamate ionotropic receptor NMDA type subunit 3A)
- Atp1b2 (ATPase Na+/K+ transporting subunit beta 2)
- Oprm1 (opioid receptor, mu 1)
- Atp1a4 (ATPase Na+/K+ transporting subunit alpha 4)
- Atp1b3 (ATPase Na+/K+ transporting subunit beta 3)
- Kcnd2 (potassium voltage-gated channel subfamily D member 2)
- Maoa (monoamine oxidase A)
- Slc6a2 (solute carrier family 6 member 2)
- Scn10a (sodium voltage-gated channel alpha subunit 10)
- Drd1 (dopamine receptor D1)
- Atp1a1 (ATPase Na+/K+ transporting subunit alpha 1)
- Chrna4 (cholinergic receptor nicotinic alpha 4 subunit)
- Aox1 (aldehyde oxidase 1)
- Atp1a2 (ATPase Na+/K+ transporting subunit alpha 2)
